Organism: Homo sapiens
Source: Alliance of Genome Resources disease annotations
Evidence codes: IAGP association of genotype and phenotype

Associated genes (1):
- GJB6 (gap junction protein beta 6): implicated, IAGP

Disease: autosomal dominant nonsyndromic deafness 3B
An autosomal dominant nonsyndromic deafness that has material basis in mutation in the GJB6 gene on chromosome 13q12.
Identifier: DOID:0110565
Synonyms: autosomal dominant deafness 3B; AUTOSOMAL DOMINANT NONSYNDROMIC HEARING LOSS 3B; DFNA3B
Parent terms: is a autosomal dominant nonsyndromic deafness
